Organism: Aspergillus nidulans FGSC A4
Source: Gene Ontology annotations
Aspect: biological process
Evidence codes: IEA electronic annotation

Genes annotated directly (1):
- klpA: involved in, IEA

GO term: meiotic spindle formation (spindle phase two)
The spindle organization process in which the spindle is maintained at a constant length during meiotic metaphase.
Identifier: GO:0140642
Parent terms: is a meiotic spindle assembly
